# negative regulation of cyclin-dependent protein kinase activity (GO:1904030)

Organism: Rattus norvegicus
Source: miEAA, GO Annotations indirect mature

microRNAs (2):
rno-miR-221-3p, rno-miR-222-3p
